dilated cardiomyopathy 1A
Homo sapiens, Alliance of Genome Resources disease annotations

A dilated cardiomyopathy that has material basis in mutation in the LMNA gene on chromosome 1q21.

Identifier: DOID:0110425
Synonyms: CDCD1; CMD1A; dilated cardiomyopathy, LMNA; dilated cardiomyopathy with conduction defect 1; familial dilated cardiomyopathy with conduction defect due to LMNA mutation
Parent terms: is a autosomal dominant disease; is a dilated cardiomyopathy; is a Laminopathies
Evidence codes: IAGP association of genotype and phenotype; IEA electronic annotation

Associated genes (4):
- LMNB2 (lamin B2): implicated via orthology, IEA based on LamC (Dme)
- LMNB1 (lamin B1): implicated via orthology, IEA based on LamC (Dme)
- DOT1L (DOT1 like histone lysine methyltransferase): implicated via orthology, IEA based on Dot1l (Mmu)
- LMNA (lamin A/C): implicated via orthology, IEA based on LamC (Dme), Lmna (Mmu) | implicated, IAGP
